Organism: Homo sapiens
Source: Probes & Drugs

Targets (7):
- ALDH1A1 (aldehyde dehydrogenase 1 family member A1): biochemical pActivity 4.42
- CYP3A4 (cytochrome P450 family 3 subfamily A member 4): biochemical pActivity 5.4
- GLA (galactosidase alpha): biochemical pActivity 4.35
- HPGD (15-hydroxyprostaglandin dehydrogenase): biochemical pActivity 5.15
- MAPT (microtubule associated protein tau): biochemical pActivity 4.5
- SMN1 (survival of motor neuron 1, telomeric): biochemical pActivity 4.85
- TP53 (tumor protein p53): biochemical pActivity 5.25

Compound: PD119018
